Panel: Intellectual disability syndromic and non-syndromic (part 1 of 10)
Species: Homo sapiens
Database: PanelApp Australia gene panels (green: diagnostic grade; amber: borderline; red: low evidence)
Description: This panel was created by merging the ID panels used by Genetic Health Queensland and by the Victorian Clinical Genetics Services. Discrepant gene classifications reviewed and resolved by Chirag Patel and Zornitza Stark. This is a consensus panel used by VCGS, GHQ and RMH. This panel has been compared against the Genomics England PanelApp Intellectual Disability panel, and all discrepancies have been resolved, with reciprocal reviews provided to Genomics England, 11/3/2020.
Parent terms: is a Neurology and neurodevelopmental disorders

Genes on the panel (2599):
- QSER1: red, (monoallelic; Neurodevelopmental disorder, MONDO:0700092, QSER1-related)
- LBR: red, (both monoallelic and biallelic; Greenberg skeletal dysplasia, MIM#215140; 3 Pelger-Huet anomaly, MIM#169400)
- WBP4 (WW domain binding protein 4): green, (biallelic; Neurodevelopmental disorder, MONDO:0700092, WBP4-related) PMID:37963460
- SECISBP2: green, (biallelic; Thyroid hormone metabolism, abnormal, 1, MIM# 609698) PMID:16228000 PMID:19602558
- PLAT (plasminogen activator, tissue type): green, (biallelic; Syndromic disease, MONDO:0002254, PLAT-related) PMID:39574431 PMID:37808270
- TBX2: amber, (monoallelic; Vertebral anomalies and variable endocrine and T-cell dysfunction - MIM#618223)
- H1-4 (H1.4 linker histone, cluster member): green, (monoallelic; Rahman syndrome, MIM# 617537) PMID:28475857 PMID:33270410
- CDT1: red, (biallelic; Meier-Gorlin syndrome 4, MIM#613804)
- WASHC5: red, (both monoallelic and biallelic; Spastic paraplegia 8, autosomal dominant, OMIM #603563; Ritscher-Schinzel syndrome 1)
- IMPDH2: green, (monoallelic; Neurodevelopmental disorder with dystonia)
- PTRH2: green, (biallelic; Infantile-onset multisystem neurologic, endocrine, and pancreatic disease, MIM#	616263) PMID:25574476 PMID:28175314
- PSMD12: green, (monoallelic; Stankiewicz-Isidor syndrome, MIM# 617516) PMID:28132691 PMID:34906456
- TBC1D32: green, (biallelic; Orofacial digital syndrome type IX, MIM#258865) PMID:24285566 PMID:32573025
- KMT2C: green, (monoallelic; Kleefstra syndrome 2, MIM#617768; Neurodevelopmental disorder, MONDO:0700092, KMT2C-related) PMID:39013459
- GPRC5B: green, (monoallelic; Megalencephalic leukoencephalopathy with subcortical cysts 3 MIM#620447)
- CTCF: green, (monoallelic; Mental retardation, autosomal dominant 21 (MIM#615502)) PMID:23746550 PMID:31239556
- SMG5: red, (biallelic; Neurodevelopmental disorder, MONDO:0700092, SMG5-related) PMID:41758221
- KIF4A (kinesin family member 4A): green, (x-linked; Intellectual developmental disorder, X-linked 100 MIM#300923) PMID:24812067 PMID:34346154
- KIAA0586: green, (biallelic; Joubert syndrome 23 MIM#616490) PMID:26096313
- RUNX1T1 (RUNX1 partner transcriptional co-repressor 1): green, (monoallelic; Neurodevelopmental disorder MONDO:0700092, RUNX1T1-related) PMID:39568205 PMID:19172993
- LAMP2: green, (x-linked; Danon disease, MIM# 300257; MONDO:0010281) PMID:10972294
- PRF1: red, (biallelic; Hemophagocytic lymphohistiocytosis, familial, 2, MIM#603553)
- CDH2: green, (monoallelic; Intellectual disability; corpus callosum abnormalities) PMID:31585109
- FTO: green, (biallelic; Growth retardation, developmental delay, facial dysmorphism, MIM# 612938) PMID:19559399 PMID:26378117
- ATP6V0C: green, (monoallelic; Epilepsy, early-onset, with or without developmental delay, MIM#620465; Epilepsy) PMID:33190975 PMID:33090716
- SPG7: red, (both monoallelic and biallelic; Spastic paraplegia 7, autosomal recessive; OMIM #607259)
- SPR: green, (both monoallelic and biallelic; Dystonia, dopa-responsive, due to sepiapterin reductase deficiency, MIM# 612716) PMID:29302074 PMID:16049044
- MTNAP1: amber, (biallelic; Mitochondrial disease, MONDO:0044970) PMID:41720819
- SLC9A7: amber, (x-linked; Intellectual developmental disorder, X-linked 108; OMIM #301024)
- POLA1 (DNA polymerase alpha 1, catalytic subunit): green, (x-linked; Van Esch-O'Driscoll syndrome OMIM# 301030)
- NARS1: green, (both monoallelic and biallelic; Neurodevelopmental disorder with microcephaly, impaired language, and gait abnormalities (NEDMILG), MIM#619091; Neurodevelopmental disorder with microcephaly, i) PMID:32738225
- CHD1: green, (monoallelic; Pilarowski-Bjornsson syndrome, MIM#617682) PMID:28866611
- CPLANE1: green, (biallelic; Joubert syndrome 17, MIM# 614615; MONDO:0013824) PMID:22425360 PMID:24178751
- ERCC6: green, (biallelic; Cockayne spectrum with or without cerebrooculofacioskeletal syndrome MONDO:0100506) PMID:20301516
- RAB23: green, (biallelic; Carpenter syndrome (MIM#201000)) PMID:17503333 PMID:21412941
- ARID1B (AT-rich interaction domain 1B): green, (monoallelic; Coffin-Siris syndrome 1, MIM 135900) PMID:25674384 PMID:30349098
- CELSR3: green, (biallelic; Neurodevelopmental disorder (MONDO#0700092), CELSR3-related)
- ZNF711: green, (x-linked; Intellectual developmental disorder, X-linked 97, MIM# 300803) PMID:27993705 PMID:19377476
- DNM1L: green, (both monoallelic and biallelic; Encephalopathy, lethal, due to defective mitochondrial peroxisomal fission 1, MONDO:0013726)
- RAB5IF: red, (biallelic; Craniofacial dysmorphism, skeletal anomalies, and impaired intellectual development syndrome 2, MIM# 616994) PMID:35614220 PMID:24194475
- SFXN4: green, (biallelic; Combined oxidative phosphorylation deficiency 18, MIM#615578) PMID:31059822 PMID:24119684
- SALL1: red, (monoallelic; Townes-Brocks syndrome 1, MIM#107480)
- GNAS: green, (monoallelic; Pseudohypoparathyroidism Ia (103580); Pseudohypoparathyroidism Ib (603233))
- FOXP4: green, (monoallelic; Neurodevelopmental disorder (MONDO#0700092), FOXP4-related) PMID:33110267 PMID:36301021
- TTI1: green, (biallelic; Neurodevelopmental disorder with microcephaly and movement abnormalities, MIM#	620445) PMID:26539891 PMID:30315573
- SNRPE: red, (monoallelic; Hypotrichosis 11; OMIM #615059) PMID:31671093 PMID:23246290
- RAI1: green, (monoallelic; Smith-Magenis syndrome (MIM#182290)) PMID:11404004 PMID:12652298
- KCNA6: green, (monoallelic; Developmental and epileptic encephalopathy, MONDO:0100620, KCNA6-related) PMID:36318112 PMID:40472070
- CCDC174: amber, (biallelic; Hypotonia, infantile, with psychomotor retardation - IHPMR, 616816) PMID:26358778
- EDC3: red, (biallelic; Mental retardation, autosomal recessive 50, MIM#	616460) PMID:29685133 PMID:25701870
- SLC19A3: green, (biallelic; Thiamine metabolism dysfunction syndrome 2 (biotin- or thiamine-responsive encephalopathy type 2), MIM# 607483) PMID:15871139 PMID:34276785
- MARK2: green, (monoallelic; Intellectual developmental disorder, autosomal dominant 76, MIM# 621285)
- PNPLA6: green, (biallelic; retinal dystrophy-ataxia-pituitary hormone abnormality-hypogonadism syndrome MONDO:0100155) PMID:25299038
- EVC2: red, (biallelic; Ellis-van Creveld syndrome, MIM#225500)
- STX1A: green, (both monoallelic and biallelic; neurodevelopmental disorder MONDO#0700092, STX1A-related)
- RNU7-1: green, (biallelic; Aicardi-Goutieres syndrome 9, MIM# 619487) PMID:33230297
- ARHGEF40: amber, (monoallelic; Neurodevelopmental disorder MONDO:0700092)
- FANCD2: amber, (biallelic; Fanconi anemia, complementation group D2, MIM#	227646)
- DCAF15: amber, (biallelic; Cornelia de Lange syndrome, MONDO:0016033, DCAF15-related)
- HPRT1: green, (x-linked; Lesch-Nyhan syndrome MONDO:0010298)
- EMG1: amber, (biallelic; Bowen-Conradi syndrome, MIM#211180) PMID:19463982 PMID:27798105
- SHH: green, (monoallelic; Holoprosencephaly 3 (MIM#142945)) PMID:22791840 PMID:19057928
- DHDDS: green, (monoallelic; Developmental delay and seizures with or without movement abnormalities, MIM#617836)
- SMCHD1: red, (monoallelic; Bosma arhinia microphthalmia syndrome, OMIM #603457; Fascioscapulohumeral muscular dystrophy 2, digenic)
- MTERF3: amber, (biallelic; Mitochondrial disease (MONDO:0044970), MTERF3-related) PMID:40543543
- KIF21B: green, (monoallelic; Neurodevelopmental disorder MONDO:0700092, KIF21B-related) PMID:32415109
- AMER1: green, (x-linked; Osteopathia striata with cranial sclerosis, OMIM:300373) PMID:19079258 PMID:22987541
- DNAJC12: green, (biallelic; Hyperphenylalaninemia, mild, non-BH4-deficient, MIM#617384)
- GLUL: green, (both monoallelic and biallelic; Glutamine deficiency, congenital MIM#610015; Developmental and epileptic encephalopathy 116, MIM# 620806) PMID:16267323 PMID:21353613
- CSPP1 (centrosome and spindle pole associated protein 1): green, (biallelic; Joubert syndrome 21, MIM# 615636; MONDO:0014288) PMID:24360808 PMID:24360803
- COXFA4: green, (biallelic; Mitochondrial complex IV deficiency, nuclear type 21, MIM#619065)
- PALS1: green, (monoallelic; Global developmental delay; Intellectual disability) PMID:33073849
- SMC5 (structural maintenance of chromosomes 5): green, (biallelic; Atelis syndrome 2, MIM# 620185) PMID:36333305
- KDM8: amber, (biallelic; Neurodevelopmental disorder, MONDO:0700092) PMID:36795492
- FRAS1: green, (biallelic; Fraser syndrome 1, MIM#219000)
- EIF3I: amber, (monoallelic; complex neurodevelopmental disorder MONDO:0100038)
- SUZ12: green, (monoallelic; Imagawa-Matsumoto syndrome, MIM# 618786; Intellectual disability) PMID:30019515
- CACNA1A: green, (both monoallelic and biallelic; developmental and epileptic encephalopathy, 42 MONDO:0014917) PMID:27476654 PMID:33985586
- PTPN23 (protein tyrosine phosphatase non-receptor type 23): green, (biallelic; Intellectual disability; brain abnormalities) PMID:31395947
- CSMD2: amber, (both monoallelic and biallelic; Neurodevelopmental disorder, MONDO:0700092, CSMD2-related) PMID:31068362
- HECW2: green, (both monoallelic and biallelic; Neurodevelopmental disorder with hypotonia, seizures, and absent language (MIM#617268)) PMID:29807643 PMID:29395664
- LAMB2 (laminin subunit beta 2): green, (biallelic; Pierson syndrome, MIM#609049)
- KCNC3: red, (monoallelic; Spinocerebellar ataxia 13, MIM#605259)
- DYRK1A: green, (monoallelic; Mental retardation, autosomal dominant 7 (MIM#614104)) PMID:25707398
- CDON: green, (monoallelic; holoprosencephaly 11 MONDO:0013642) PMID:21802063 PMID:26728615
- RNF135: red, (unknown)
- TAFAZZIN: green, (x-linked; Barth syndrome MONDO:0010543) PMID:25299040
- KCNN3: green, (monoallelic; Zimmermann-Laband syndrome 3 MIM#618658)
- TMEM260 (transmembrane protein 260): red, (biallelic; Structural heart defects and renal anomalies syndrome, MIM# 617478) PMID:28318500
- HYPK: red, (monoallelic; Neurodevelopmental disorder, MONDO:0700092, HYPK-related) PMID:40986405
- WFS1: amber, (both monoallelic and biallelic; Wolfram syndrome 1, MIM# 222300; Wolfram-like syndrome, autosomal dominant, MIM# 614296)
- MTM1: red, (x-linked; Myotubular myopathy, X-linked; OMIM#310400)
- SPEN: green, (monoallelic; Radio-Tartaglia syndrome, MIM# 619312) PMID:33057194 PMID:33596411
- CMIP: green, (monoallelic; Neurodevelopmental disorder, MONDO:0700092) PMID:42386996 PMID:28504353
- ASPM: green, (biallelic; Microcephaly 5, primary, autosomal recessive, MIM#608716) PMID:29243349 PMID:19028728
- PAX8: green, (monoallelic; Hypothyroidism, congenital, due to thyroid dysgenesis or hypoplasia, MIM# 218700) PMID:33272083 PMID:9590296
- CERT1: green, (monoallelic; Neurodevelopmental disorder with hypotonia, speech delay, and dysmorphic facies (MIM#616351)) PMID:25533962 PMID:36976648
- MYMK: red, (biallelic; Carey-Fineman-Ziter syndrome; OMIM #254940)
- RAPSN: red, (biallelic; Myasthenic syndrome, congenital, 11, associated with acetylcholine receptor deficiency, MIM#616326)
- STX11: red, (biallelic; Hemophagocytic lymphohistiocytosis, familial, 4, MIM# 603552)
- RNU5A-1: amber, (monoallelic; Neurodevelopmental disorder (MONDO:0700092), RNU5A-1 related) PMID:40379786
- CNTN4: red, (monoallelic; complex neurodevelopmental disorder, MONDO:0100038) PMID:15106122 PMID:18349135
- SRSF1: green, (monoallelic; Neurodevelopmental disorder with dysmorphic facies and behavioral abnormalities, MIM# 620489) PMID:37071997
- IYD: red, (biallelic; Thyroid dyshormonogenesis 4, MIM#274800)
- RPH3A: green, (monoallelic; Neurodevelopmental disorder (MONDO#0700092), RPH3A-related) PMID:37403762 PMID:29441694
- ZC4H2: green, (x-linked; Wieacker-Wolff syndrome, MIM# 314580) PMID:23623388 PMID:34322088
- PGAP3: green, (biallelic; Hyperphosphatasia with mental retardation syndrome 4, MIM# 615716, MONDO:0014318) PMID:24439110 PMID:29620724
- SLC29A3: red, (biallelic; Histiocytosis-lymphadenopathy plus syndrome; OMIM #602782)
- UNC79: green, (monoallelic; Neurodevelopmental disorder (MONDO:0700092), UNC79-related)
- CLP1: green, (biallelic; Pontocerebellar hypoplasia type 10, MIM# 615803) PMID:24766809 PMID:29307788
- RBSN (rabenosyn, RAB effector): green, (biallelic; Kariminejad-Reversade neurodevelopmental syndrome, MIM# 620937) PMID:25233840 PMID:29784638
- BCKDK: green, (biallelic; Branched-chain ketoacid dehydrogenase kinase deficiency MIM#614923) PMID:16875466 PMID:22956686
- NPHP1: green, (biallelic; Joubert syndrome 4, MIM# 609583; Nephronophthisis 1, juvenile, MIM# 256100) PMID:15138899 PMID:32139166
- TTI2: green, (biallelic; Mental retardation, autosomal recessive 39 (MIM#615541) AR) PMID:32061250 PMID:23956177
- PGBD5: green, (biallelic; Neurodevelopmental disorder with seizures, hypotonia, and variable spasticity, MIM#	621482) PMID:41533792
- FDFT1: green, (biallelic; Squalene synthase deficiency, MIM#618156) PMID:29909962
- SMARCA4: green, (monoallelic; Coffin-Siris syndrome 4 (MIM# 614609)) PMID:22426308 PMID:23929686
- WDR45: green, (x-linked; X-linked complex neurodevelopmental disorder MONDO:0100148; neurodegeneration with brain iron accumulation 5 MONDO:0010476) PMID:28211668
- MRPS16: red, (biallelic; Combined oxidative phosphorylation deficiency 2; OMIM #610498)
- NAA20: green, (biallelic; Intellectual developmental disorder, autosomal recessive 73, MIM# 619717)
- KCND3: green, (monoallelic; Spinocerebellar ataxia 19, MIM#607346) PMID:35021282 PMID:32823520
- CPA6: red, (both monoallelic and biallelic; Epilepsy, familial temporal lobe, 5, MIM#614417; Febrile seizures, familial, 11, MIM#614418) PMID:25875328 PMID:21922598
- PPP1R2: red, (biallelic; Neurodevelopmental disorder, PPP1R2-related) PMID:40597352 PMID:26558779
- EEFSEC: green, (biallelic; Neurodevelopmental disorder with progressive spasticity and brain abnormalities, MIM#621102) PMID:39753114
- WDR59: amber, (biallelic; Syndromic disease, MONDO:0002254) PMID:41715954
- GJC2: green, (biallelic; hypomyelinating leukodystrophy 2 MONDO:0012125; hereditary spastic paraplegia 44 MONDO:0013179) PMID:29276893
- STIL: green, (biallelic; Microcephaly 7, primary, autosomal recessive, MIM# 612703; MONDO:0012989) PMID:19215732 PMID:22989186
- VPS4A: green, (monoallelic; CIMDAG syndrome MIM# 619273) PMID:33186543 PMID:33186545
- EFTUD2: green, (monoallelic; Mandibulofacial dysostosis, Guion-Almeida type, MIM# 610536; Mandibulofacial dysostosis-microcephaly syndrome MONDO:0012516) PMID:22305528 PMID:23188108
- ATN1: green, (monoallelic; Congenital hypotonia, epilepsy, developmental delay, and digital anomalies, MIM#618494) PMID:30827498
- ERCC1: green, (biallelic; Cerebrooculofacioskeletal syndrome 4, MIM# 610758; MONDO:0012554) PMID:17273966 PMID:23623389
- ZRANB1 (zinc finger RANBP2-type containing 1): amber, (monoallelic; Neurodevelopmental disorder, MONDO:0700092, ZRANB1-related) PMID:38099646
- MEG3: green, (monoallelic; Kagami-Ogata syndrome, MIM# 608149) PMID:33010492 PMID:33746039
- ATRX: green, (x-linked; ATR-X-related syndrome MONDO:0016980)
- PEX7: green, (biallelic; Peroxisome biogenesis disorder 9B MIM#614879; Rhizomelic chondrodysplasia punctata, type 1 MIM#215100) PMID:20301447
- PLPBP: green, (biallelic; Epilepsy, early-onset, vitamin B6-dependent, MIM# 617290) PMID:27912044 PMID:31741821
- PJA1: amber, (x-linked; X-linked complex neurodevelopmental disorder, PJA1-related, MONDO:0100148) PMID:32530565
- TERT: green, (biallelic; Dyskeratosis congenita, autosomal dominant 2, OMIM #613989; Dyskeratosis congenita, autosomal recessive 4, OMIM #613989)
- PIGG (phosphatidylinositol glycan anchor biosynthesis class G (EMM blood group)): green, (biallelic; Neurodevelopmental disorder with or without hypotonia, seizures, and cerebellar atrophy	MIM#616917) PMID:26996948
- GTF2H5: green, (biallelic; Trichothiodystrophy 3, photosensitive MIM#616395) PMID:30359777 PMID:24986372
- KBTBD2: green, (biallelic; neurodevelopmental disorder MONDO:0700092, KBTBD2-related) PMID:39313616
- AP2S1: green, (monoallelic; Neurodevelopmental disorder, MONDO:0700092, AP2S1-related) PMID:31981491 PMID:33057194
- DHX36: amber, (monoallelic; Neurodevelopmental disorder, MONDO:0700092, DHX36-related)
- UBA7: amber, (biallelic; Neurodevelopmental disorder, MONDO:0700092) PMID:42023152 PMID:33710394
- DLGAP1: amber, (monoallelic; Neurodevelopmental disorder, MONDO:0700092, DLGAP1-related)
- PREP: amber, (biallelic; Neurodevelopmental disorder (MONDO:0700092), PREP-related) PMID:42362369
- HDAC3: green, (monoallelic; Neurodevelopmental disorder, MONDO:0700092, HDAC3-related) PMID:39047730
- NF1: green, (monoallelic; Neurofibromatosis, type 1 (MIM#162200)) PMID:23931823 PMID:10762507
- ATP2B1 (ATPase plasma membrane Ca2+ transporting 1): green, (monoallelic; Intellectual developmental disorder, autosomal dominant 66, MIM# 619910)
- STT3B: red, (biallelic; ?Congenital disorder of glycosylation, type Ix; OMIM #615597)
- EXTL3: green, (biallelic; Immunoskeletal dysplasia with neurodevelopmental abnormalities, MIM# 617425) PMID:28132690 PMID:28148688
- SEC24C: red, (biallelic; Neurodevelopmental disorder, MONDO:0700092, SEC24C-related) PMID:40131364
- GATAD2B (GATA zinc finger domain containing 2B): green, (monoallelic; Mental retardation, autosomal dominant 18, OMIM # 615074) PMID:31949314
- MED27: green, (biallelic; Neurodevelopmental disorder with spasticity, cataracts, and cerebellar hypoplasia, MIM# 619286) PMID:33443317
- GABRA2: green, (monoallelic; Epileptic encephalopathy, early infantile, 78, 618557) PMID:29422393 PMID:29961870
- TASP1: green, (biallelic; Developmental delay; microcephaly) PMID:31209944 PMID:31350873
- NDUFA3: green, (biallelic; Mitochondrial disease, MONDO:0044970,NDUFA3-related) PMID:41038977 PMID:39661167
- DENR: amber, (monoallelic; Neurodevelopmental disorder, MONDO:0700092, DENR-related) PMID:27239039
- SEC31A: green, (biallelic; Halperin-Birk syndrome, MIM# 618651) PMID:30464055 PMID:40508110
- HACE1: green, (biallelic; Spastic paraplegia and psychomotor retardation with or without seizures, 616756; MONDO:0014764) PMID:26424145 PMID:26437029
- HSPD1: green, (biallelic; Leukodystrophy, hypomyelinating, 4, MIM# 612233) PMID:18571143 PMID:27405012
- LGI3: green, (biallelic; Neurodevelopmental disorder, MONDO:0700092, LGI3-related; Global developmental delay)
- CDK19: green, (monoallelic; Intellectual disability; epileptic encephalopathy) PMID:32330417
- NALCN: green, (both monoallelic and biallelic; Congenital contractures of the limbs and face, hypotonia, and developmental delay, MIM# 616266; Hypotonia, infantile, with psychomotor retardation and character) PMID:25683120 PMID:30167850
- KDM3B: green, (monoallelic; Diets-Jongmans syndrome, MIM# 618846; Intellectual disability)
- ANO4: green, (monoallelic; neurodevelopmental disorder MONDO:0700092, ANO4-related) PMID:38744284
- DDR2: red, (both monoallelic and biallelic; Warburg-Cinotti syndrome, MIM#618175, AD; Spondylometaepiphyseal dysplasia, short limb-hand type, MIM#271665, AR)
- COLEC11: green, (biallelic; 3MC syndrome 2, MIM# 265050) PMID:21258343 PMID:26789649
- UFM1: green, (biallelic; Leukodystrophy, hypomyelinating, 14; OMIM #617899) PMID:27545681
- GPT2: green, (biallelic; Neurodevelopmental disorder with microcephaly and spastic paraplegia, MIM# 616281) PMID:27601654 PMID:25758935
- ALDH5A1: green, (biallelic; Succinic semialdehyde dehydrogenase deficiency, MIM# 271980) PMID:14635103
- L2HGDH: green, (biallelic; L-2-hydroxyglutaric aciduria, MIM#236792) PMID:37113859
- SLC12A1 (solute carrier family 12 member 1): red, (biallelic; Bartter syndrome, type 1, MIM#601678)
- FRYL: amber, (monoallelic; Pan-Chung-Bellen syndrome, MIM# 621049) PMID:38479391
- SKI: green, (monoallelic; Shprintzen-Goldberg syndrome, MIM# 182212; Neurodevelopmental disorder, MONDO:0700092, SKI-related) PMID:23023332 PMID:23103230
- KATNAL2: red, (monoallelic; Autism) PMID:22495311 PMID:21572417
- SLC19A2: red, (biallelic; Thiamine-responsive megaloblastic anemia syndrome, MIM#249270)
- SLC9A9: red, (monoallelic; {?Autism susceptibility 16}, MIM# 613410) PMID:18621663 PMID:31134136
- GBE1: red, (biallelic; Glycogen storage disease IV, MIM#232500)
- NDC1: green, (biallelic; Neurodevelopmental disorder with achalasia, polyneuropathy, and alacrima, MIM# 621328) PMID:39003500 PMID:19782045
- POC1A: green, (biallelic; Short stature-onychodysplasia-facial dysmorphism-hypotrichosis syndrome, MONDO:0013894) PMID:22840364 PMID:22840363
- PGAP2: green, (biallelic; Hyperphosphatasia with mental retardation syndrome 3, MIM# 614207, MONDO:0013628) PMID:23561846 PMID:23561847
- BAP1: green, (monoallelic; Kury-Isidor syndrome	, MIM#619762)
- COMMD4: red, (biallelic; Ritscher-Schinzel syndrome, MONDO:0019078, COMMD4-related) PMID:40601774
- PRMT7: green, (biallelic; Short stature, brachydactyly, intellectual developmental disability, and seizures, MIM# 617157) PMID:26437029 PMID:27718516
- HAX1: amber, (biallelic; Neutropenia, severe congenital 3, autosomal recessive, MIM# 610738)
- VCP: green, (monoallelic; Neurodevelopmental disorder (MONDO: 0700092), VCP-related)
- SCN8A: green, (monoallelic; Developmental and epileptic encephalopathy 13, MIM#	614558) PMID:34353676 PMID:38233770
- DISP1: green, (both monoallelic and biallelic; Holoprosencephaly 10, MIM# 621143) PMID:19184110 PMID:26748417
- UBR7: green, (biallelic; Li-Campeau syndrome, MIM# 619189; Intellectual disability) PMID:33340455
- MTO1: green, (biallelic; Combined oxidative phosphorylation deficiency 10; OMIM #614702) PMID:29331171
- ABHD5: green, (biallelic; Chanarin-Dorfman syndrome MIM#275630; neutral lipid storage disease with ichthyosis) PMID:30795549
- DTYMK: green, (biallelic; Neurodegeneration, childhood-onset, with progressive microcephaly (MIM# 619847)) PMID:31271740 PMID:34918187
- PPP5C: amber, (monoallelic; Neurodevelopmental disorder, MONDO:0700092, PPP5C-related) PMID:35361529 PMID:25363768
- LINGO4 (leucine rich repeat and Ig domain containing 4): green, (biallelic; Developmental Delay, Intellectual disability, speech disorder)
- JARID2: green, (monoallelic; Developmental delay with variable intellectual disability and dysmorphic facies (DIDDF), MIM#620098) PMID:23294540 PMID:33077894
- IREB2: green, (biallelic; Neurodegeneration, early-onset, with choreoathetoid movements and microcytic anemia, MIM#618451) PMID:30915432 PMID:31243445
- H4C4: amber, (monoallelic; Neurodevelopmental disorder, HIST1H4D-related MONDO:0700092) PMID:35202563
- PEX13: green, (biallelic; Peroxisome biogenesis disorder 11A (Zellweger) MIM#614883; Peroxisome biogenesis disorder 11B MIM#614885) PMID:20301621
- COX14: amber, (biallelic; Mitochondrial complex IV deficiency, nuclear type 10, MIM#619053) PMID:22243966
- CAPN15: green, (biallelic; Oculogastrointestinal neurodevelopmental syndrome, MIM# 619318) PMID:33410501 PMID:32885237
- KGD4: amber, (biallelic; Leigh syndrome - MONDO:0009723, MRPS36/KGD4-related) PMID:38685873
- KNL1: green, (biallelic; Microcephaly 4, primary, autosomal recessive, MIM# 604321; MONDO:0011437) PMID:22983954 PMID:26626498
- CEP120: green, (biallelic; Joubert syndrome 31 (MIM 617761); Short-rib thoracic dysplasia 13 with or without polydactyly (MIM 616300)) PMID:27208211
- FMR1 (fragile X messenger ribonucleoprotein 1): green, (x-linked; fragile X syndrome MONDO:0010383)
- ATIC (5-aminoimidazole-4-carboxamide ribonucleotide formyltransferase/IMP cyclohydrolase): green, (biallelic; AICA-ribosiduria due to ATIC deficiency, MIM# 608688) PMID:15114530 PMID:32557644
- PPP1R3F: amber, (x-linked; Neurodevelopmental Disorder, MONDO:0700092,PPP1R3F-related) PMID:37531237
- ALG1: green, (biallelic; Congenital disorder of glycosylation, type Ik, MIM# 608540) PMID:26931382
- SLC6A1: green, (monoallelic; Myoclonic-atonic epilepsy, MIM#616421) PMID:29315614 PMID:38781976
- DPM3: red, (biallelic; Muscular dystrophy-dystroglycanopathy (limb-girdle), type C, 15 612937) PMID:19576565 PMID:28803818
- ATP5PO: green, (biallelic; Mitochondrial complex V (ATP synthase) deficiency, nuclear type 7, MIM# 620359) PMID:35621276 PMID:34954817
- TEDC1 (tubulin epsilon and delta complex 1): green, (biallelic; Primary microcephaly, MONDO:0016660) PMID:39979680 PMID:38252227
- ALDH3A2: green, (biallelic; Sjogren-Larsson syndrome MIM#270200; spasticity) PMID:31273323
- HPD: green, (biallelic; tyrosinemia type III MONDO:0010162) PMID:31537781
- CACNA1B: green, (biallelic; Neurodevelopmental disorder with seizures and nonepileptic hyperkinetic movements, MIM# 618497) PMID:30982612
- KCNK4: green, (monoallelic; Facial dysmorphism, hypertrichosis, epilepsy, intellectual/developmental delay, and gingival overgrowth syndrome	618381) PMID:30290154
- ETFA: green, (biallelic; Glutaric acidemia IIA, MIM#231680)
- FARSB: green, (biallelic; Rajab syndrome, MIM#613658; interstitial lung disease) PMID:29573043 PMID:19161147
- PIGL: green, (biallelic; CHIME syndrome, MIM# 280000, MONDO:0010221) PMID:22444671 PMID:31535386
- VRK1: green, (biallelic; pontocerebellar hypoplasia type 1A MONDO:0011866) PMID:19646678
- VIPAS39: green, (biallelic; Arthrogryposis, renal dysfunction, and cholestasis 2; OMIM #613404)
- NECAP1: amber, (biallelic; Epileptic encephalopathy, early infantile, 21, MIM#615833) PMID:24399846 PMID:30626896
- CNTNAP1: green, (biallelic; Hypomyelinating neuropathy, congenital, 3, MIM#618186; Lethal congenital contracture syndrome 7, MIM# 616286) PMID:28374019 PMID:29511323
- RRAS2: green, (monoallelic; Noonan syndrome 12 MIM#618624) PMID:31130285
- BBIP1: green, (biallelic; Bardet-Biedl syndrome 18, MIM#615995) PMID:24026985 PMID:32055034
- SPTBN2 (spectrin beta, non-erythrocytic 2): green, (both monoallelic and biallelic; Spinocerebellar ataxia, autosomal recessive 14, MIM# 615386; Spinocerebellar ataxia 5, MIM# 600224) PMID:23236289 PMID:23838597
- CBS: green, (biallelic; Homocystinuria (MIM# 236200))
- BSN: green, (monoallelic; Neurodevelopmental disorder (MONDO:0700092), BSN-related) PMID:40393460
- SLC18A2: green, (biallelic; Parkinsonism-dystonia, infantile, 2, MIM#	618049) PMID:23363473 PMID:31240161
- SLC25A22: green, (biallelic; Developmental and epileptic encephalopathy 3, MIM# 609304) PMID:15592994 PMID:19780765
- STRA6: green, (biallelic; Matthew-Wood syndrome MONDO:0011010) PMID:17273977
- OTX2: green, (monoallelic; Microphthalmia, syndromic 5, MIM# 610125; Pituitary hormone deficiency, combined, 6, MIM# 613986) PMID:24167467 PMID:25589041
- STT3A: green, (both monoallelic and biallelic; Congenital disorder of glycosylation, type Iw, AR, OMIM #615596; Congenital disorder of glycosylation, type Iw, autosomal dominant, MIM# 619714) PMID:23842455 PMID:30701557
- HMBS: green, (biallelic; Encephalopathy, porphyria-related	MIM#620704; Leukoencephalopathy, porphyria-related, MIM#620711) PMID:15534187 PMID:34089223
- FIBCD1: amber, (biallelic; neurodevelopmental disorder MONDO:0700092, FIBCD1-related) PMID:35916241
- LIPT1: green, (biallelic; Lipoyltransferase 1 deficiency, MIM#616299) PMID:24341803 PMID:24256811
- TTBK1: red, (biallelic; Neurodevelopmental disorder, MONDO:0700092) PMID:41545183
- KCTD13: red, (monoallelic; Neurodevelopmental disorder (MONDO#0700092), KCTD13-related) PMID:22596160 PMID:29088697
- FUCA1: green, (biallelic; Fucosidosis MONDO:0009254) PMID:33266441
- DCAF17 (DDB1 and CUL4 associated factor 17): green, (biallelic; Woodhouse-Sakati syndrome, MIM# 241080) PMID:19026396 PMID:20507343
- TBC1D7: green, (biallelic; Macrocephaly/megalencephaly syndrome, autosomal recessive, MIM# 248000) PMID:24515783 PMID:23687350
- RING1: green, (monoallelic; complex neurodevelopmental disorder, MONDO:0100038) PMID:29386386 PMID:41653922
- TSHB: green, (biallelic; Central congenital hypothyroidism Orphanet:226298) PMID:15292359 PMID:27362444
- SBDS: red, (biallelic; Shwachman-Diamond syndrome, MIM#260400) PMID:19906387
- DMAP1: green, (biallelic; Neurodevelopmental disorder, MONDO:0700092, DMAP1-related)
- NIPBL: green, (monoallelic; Cornelia de Lange syndrome 1, MIM # 122470) PMID:16604071 PMID:20358602
- IGBP1: red, (x-linked; Corpus callosum, agenesis of, with mental retardation, ocular coloboma and micrognathia, MIM# 300472) PMID:14556245
- EIF2AK3: green, (biallelic) PMID:20202148
- HARS2: red, (biallelic; Perrault syndrome 2, MIM# 614926) PMID:21464306 PMID:27650058
- PMPCA: green, (biallelic; Spinocerebellar ataxia, autosomal recessive 2, MIM#	213200) PMID:25808372 PMID:26657514
- AFG2A: green, (biallelic; Neurodevelopmental disorder with hearing loss, seizures, and brain abnormalities  MIM#616577) PMID:30009132 PMID:29343804
- CAMSAP1: green, (biallelic; Cortical dysplasia, complex, with other brain malformations 12, MIM# 620316) PMID:36283405
- EEF2 (eukaryotic translation elongation factor 2): green, (monoallelic; Neurodevelopmental disorder; macrocephaly) PMID:33355653
- LSS: green, (biallelic; Cataract 44, OMIM #616509; Hypotrichosis 14, OMIM #618275)
- RAD21: green, (monoallelic; Cornelia de Lange syndrome 4, MIM # 614701) PMID:22633399 PMID:32193685
- KIF1A: green, (monoallelic; Mental retardation, autosomal dominant 9, MIM#614255) PMID:28970574 PMID:22258533
- LAMB1: green, (biallelic; Lissencephaly 5, MIM# 615191; Cystic leukoencephalopathy) PMID:23472759 PMID:25925986
- GTF3C1: amber, (biallelic; Neurodevelopmental disorder, MONDO:0700092, GTF3C1-related)
- PTBP2 (polypyrimidine tract binding protein 2): amber, (monoallelic; Neurodevelopmental disorder (MONDO:0700092), PTBP2-related) PMID:40965981
- GM2A (ganglioside GM2 activator): green, (biallelic; Tay-Sachs disease AB variant MONDO:0010099) PMID:33819415 PMID:20301397
- NFIX: green, (monoallelic; Sotos syndrome 2 (MIM#614753); Marshall-Smith syndrome, MIM# 602535) PMID:33034087 PMID:29897170
- SLC2A1 (solute carrier family 2 member 1): green, (both monoallelic and biallelic (but biallelic mutations cause a more severe disease form); GLUT1-deficiency syndrome, MONDO:0000188; Dystonia 9 601042) PMID:32913944
- PSMC3: green, (both monoallelic and biallelic; Ebstein-Bezieau neurodevelopmental syndrome, MIM# 621539; Deafness, cataract, impaired intellectual development, and polyneuropathy, MIM#619354) PMID:32500975 PMID:37256937
- ARL6: green, (biallelic; Bardet-Biedl syndrome 3, MIM# 600151) PMID:15258860 PMID:32361989
